microRNA set: GO0006954 inflammatory response
Species: Rattus norvegicus
Database: miEAA, miRWalk GO mature

microRNAs (3):
rno-miR-21-5p, rno-miR-27a-3p, rno-miR-27b-3p
